Organism: Homo sapiens
Source: Enrichr library Rummagene signatures
Set type: gene sets mined from supplementary tables of open-access papers
Resource: https://rummagene.com/

Labelled down (121):
ACAN, AHSG, ALB, APMAP, APOA2, APOA4, APOA5, APOB, APOBR, APOC1, APOC2, APOC3, APOD, APOE, APOF, APOL1, APOL2, APOM, AQP1, ARHGEF6, ATRN, AZGP1, BCHE, C5, CALM1,
CAND1, CASP14, CD247, CDK5, CES1, CES1P1, CFB, CLTB, COG3, COL1A2, COL6A1, COL6A3, COPS5, CORO1A, CPA4, CST6, CTSD, DES, DIAPH1, DMTN, DPP4, EPN1, ESD, EXOC2, EZR,
F11, FABP5, FABP5P3, FAF1, FKBP3, GANAB, GC, GMFG, GOT1, HAPLN1, HCLS1, HGFAC, HNRNPF, HPX, INPP5D, ITIH2, KLKB1, KNG1, KRT80, LGALS7, LGALS7B, LRG1, MAN1A1, MAPK3, MMRN1,
MSN, MSRA, NBEAL2, NCKAP1L, NHERF2, NOTCH3, NPEPPS, NPTN, NUCB1, ORM1, ORM2, OTUB1, PCYOX1, PIN4, PLA2G7, PODXL, POLR2B, PON1, PPP1R7, PROC, PROZ, PSMD12, PSMD13, PTPN1, RBP4,
REEP5, RNPEP, RPL30, RPS3A, RRAS, SAA4, SDF4, SLC2A2, SORL1, SPTBN4, TF, TFPI, TGFBI, THBS4, TKT, TPP2, TRIP13, TSPAN18, USP24, YWHAE, ZNF185

Gene list: PMC8724304-Table 5.xlsx-Down list-Gene Name
Study: PMC8724304
